# mitochondrial complex IV deficiency nuclear type 20

Organism: Homo sapiens
Source: Rat Genome Database disease ontology annotations
Evidence codes: IAGP association of genotype and phenotype

A COX deficiency, benign infantile mitochondrial myopathy that has material basis in homozygous mutation in the COX5A gene on chromosome 15q24.2.

Genes annotated directly (1):
- COX5A (cytochrome c oxidase subunit 5A): IAGP from ClinVar; IAGP from OMIM; IAGP from ClinVar PMID:25741868; 1 more

Identifier: DOID:0070505
Synonyms: COX5A-RELATED CONDITION; MC4DN20
Parent terms: is a autosomal recessive disease; is a COX deficiency, benign infantile mitochondrial myopathy
